vitamin E binding
Danio rerio, Gene Ontology annotations

Binding to a vitamin E, tocopherol, which includes a series of eight structurally similar compounds. Alpha-tocopherol is the most active form in humans and is a powerful biological antioxidant.

Identifier: GO:0008431
Synonyms: tocopherol binding
Parent terms: is a vitamin binding; is a heterocyclic compound binding
Aspect: molecular function
Evidence codes: IBA biological aspect of ancestor

Genes annotated directly (1):
- ttpa (tocopherol (alpha) transfer protein): enables, IBA
